BMPR1B
Homo sapiens, Harmonizome dataset Pathway Commons Protein-Protein Interactions

bone morphogenetic protein receptor, type IB. This gene encodes a member of the bone morphogenetic protein (BMP) receptor family of transmembrane serine/threonine kinases. The ligands of this receptor are BMPs, which are members of the TGF-beta superfamily. BMPs are involved in endochondral bone formation and embryogenesis. These proteins transduce their signals through the formation of heteromeric complexes of 2 different types of serine (threonine) kinase receptors: type I receptors of about 50-55 kD and type II receptors of about 70-80 kD. Type II receptors bind ligands in the absence of type I receptors, but they require their respective type I receptors for signaling, whereas type I receptors require their respective type II receptors for ligand binding. Mutations in this gene have been associated with primary pulmonary hypertension. Several transcript variants encoding two different isoforms have been found for this gene. [provided by RefSeq, Feb 2012] (NCBI Entrez Gene Database, 658)

Link: http://www.ncbi.nlm.nih.gov/gene/658
Set type: interacting protein
Association: protein-protein associations from low-throughput or high-throughput protein-protein interaction data
Measurement: association by data aggregation

Genes (100):
- ACVR2A (activin A receptor type 2A)
- ACVR2B (activin A receptor type 2B)
- AMHR2 (anti-Mullerian hormone receptor type 2)
- APP (amyloid beta precursor protein)
- ARHGEF6 (Rac/Cdc42 guanine nucleotide exchange factor 6)
- ARL13B (ARF like GTPase 13B)
- ATG16L1 (autophagy related 16 like 1)
- BAMBI (BMP and activin membrane bound inhibitor)
- BCR (BCR activator of RhoGEF and GTPase)
- BMP15 (bone morphogenetic protein 15)
- BMP2 (bone morphogenetic protein 2)
- BMP4 (bone morphogenetic protein 4)
- BMP6 (bone morphogenetic protein 6)
- BMP7 (bone morphogenetic protein 7)
- BMPR1A (bone morphogenetic protein receptor type 1A)
- BMPR2 (bone morphogenetic protein receptor type 2)
- CDK14 (cyclin dependent kinase 14)
- CDK4 (cyclin dependent kinase 4)
- CHN1 (chimerin 1)
- DCAF12 (DDB1 and CUL4 associated factor 12)
- DCAF6 (DDB1 and CUL4 associated factor 6)
- DCAF7 (DDB1 and CUL4 associated factor 7)
- FANCL (FA complementation group L)
- FBXO24 (F-box protein 24)
- FBXO3 (F-box protein 3)
- FBXO44 (F-box protein 44)
- FBXW5 (F-box and WD repeat domain containing 5)
- FKBP1A (FKBP prolyl isomerase 1A)
- FKBP1B (FKBP prolyl isomerase 1B)
- GDF5 (growth differentiation factor 5)
- GDF6 (growth differentiation factor 6)
- GDF9 (growth differentiation factor 9)
- HRAS (HRas proto-oncogene, GTPase)
- IGSF1 (immunoglobulin superfamily member 1)
- ILKAP (ILK associated serine/threonine phosphatase)
- IRF7 (interferon regulatory factor 7)
- KLHL1 (kelch like family member 1)
- LZTR1 (leucine zipper like post translational regulator 1)
- MAP2K3 (mitogen-activated protein kinase kinase 3)
- MAP3K7 (mitogen-activated protein kinase kinase kinase 7)
- MAP3K7CL (MAP3K7 C-terminal like)
- MKNK2 (MAPK interacting serine/threonine kinase 2)
- NAA20 (N-alpha-acetyltransferase 20, NatB catalytic subunit)
- NKIRAS1 (NFKB inhibitor interacting Ras like 1)
- NRAS (NRAS proto-oncogene, GTPase)
- OXSR1 (oxidative stress responsive kinase 1)
- PAK1 (p21 (RAC1) activated kinase 1)
- PEG10 (paternally expressed 10)
- PLEKHB1 (pleckstrin homology domain containing B1)
- PPP2CA (protein phosphatase 2 catalytic subunit alpha)
- PPP3CC (protein phosphatase 3 catalytic subunit gamma)
- RAB25 (RAB25, member RAS oncogene family)
- RAB38 (RAB38, member RAS oncogene family)
- RAB6B (RAB6B, member RAS oncogene family)
- RALGPS2 (Ral GEF with PH domain and SH3 binding motif 2)
- RAN (RAN, member RAS oncogene family)
- RAP2A (RAP2A, member of RAS oncogene family)
- RASD2 (RASD family member 2)
- RASL12 (RAS like family 12)
- RHEBL1 (RHEB like 1)
- RHOBTB1 (Rho related BTB domain containing 1)
- RHOD (ras homolog family member D)
- RHOJ (ras homolog family member J)
- RPS27A (ribosomal protein S27a)
- RRAS (RAS related)
- RRAS2 (RAS related 2)
- SASH3 (SAM and SH3 domain containing 3)
- SH3KBP1 (SH3 domain containing kinase binding protein 1)
- SMAD1 (SMAD family member 1)
- SMAD2 (SMAD family member 2)
- SMAD3 (SMAD family member 3)
- SMAD5 (SMAD family member 5)
- SMAD6 (SMAD family member 6)
- SMAD7 (SMAD family member 7)
- SMAD9 (SMAD family member 9)
- SMURF1 (SMAD specific E3 ubiquitin protein ligase 1)
- SNX6 (sorting nexin 6)
- SOCS6 (suppressor of cytokine signaling 6)
- SQSTM1 (sequestosome 1)
- SRGAP1 (SLIT-ROBO Rho GTPase activating protein 1)
- STAMBP (STAM binding protein)
- STK35 (serine/threonine kinase 35)
- STUB1 (STIP1 homology and U-box containing protein 1)
- TAB1 (TGF-beta activated kinase 1 (MAP3K7) binding protein 1)
- TAB2 (TGF-beta activated kinase 1 (MAP3K7) binding protein 2)
- TGFBR1 (transforming growth factor beta receptor 1)
- TNNT1 (troponin T1, slow skeletal type)
- TRAF6 (TNF receptor associated factor 6)
- TSC22D1 (TSC22 domain family member 1)
- TTC17 (tetratricopeptide repeat domain 17)
- TTC27 (tetratricopeptide repeat domain 27)
- UBA52 (ubiquitin A-52 residue ribosomal protein fusion product 1)
- UBC (ubiquitin C)
- UBE2Z (ubiquitin conjugating enzyme E2 Z)
- UBXN1 (UBX domain protein 1)
- UHMK1 (U2AF homology motif kinase 1)
- USP15 (ubiquitin specific peptidase 15)
- USP45 (ubiquitin specific peptidase 45)
- VEPH1 (ventricular zone expressed PH domain containing 1)
- XIAP (X-linked inhibitor of apoptosis)
